Reticulosarcoma
Homo sapiens, DisGeNET, all sources

UMLS: C0024302
Class: Neoplastic Process

Score 0.3 or more (21):
- BCL2 (BCL2 apoptosis regulator)
- BCL6 (BCL6 transcription repressor)
- BHMT (betaine--homocysteine S-methyltransferase)
- CASP10 (caspase 10)
- CBS (cystathionine beta-synthase)
- CSF2 (colony stimulating factor 2)
- CSF3 (colony stimulating factor 3)
- CYP2E1 (cytochrome P450 family 2 subfamily E member 1)
- EPHX1 (epoxide hydrolase 1)
- FPGS (folylpolyglutamate synthase)
- HLA-DRB1 (major histocompatibility complex, class II, DR beta 1)
- IFNA2 (interferon alpha 2)
- MTHFR (methylenetetrahydrofolate reductase)
- PRF1 (perforin 1)
- SHMT1 (serine hydroxymethyltransferase 1)
- TFRC (transferrin receptor)
- TYMS (thymidylate synthetase)
- RAD54L (RAD54 like)
- BCL10 (BCL10 immune signaling adaptor)
- CHEK2 (checkpoint kinase 2)
- RAD54B (RAD54 homolog B)

Score 0.1 to 0.3 (1):
- TNFRSF8 (TNF receptor superfamily member 8)

Score below 0.1, mostly text-mined (58):
ALK, PDLIM7, ADA, BRAF, NCAM1, PTPRC, BTK, CASP3, CD9, CDKN2A, CLTA, ADAM3A, DCK, EZH2, NR3C1, GUCA1B, GUCY2D, HNMT, HSPA4, HSPA8, IFNB1, IGH, IL1B, IL4, CXCL8,
IL10, IRF4, LIF, LMNB1, MYC, SERPINB2, PLG, RARA, RNASEL, SOD2, SOX10, STAT3, TNF, TP53, VIM, RFXANK, HDAC9, SIRPB1, CCT4, TMED2, TPPP, CHP1, IGHV3-52, SCAPER, RTEL1,
NDRG2, ATAD1, NRSN1, SLC35B2, LOC102723407, LOC102724971, H3P19, H3P10
